histone H3 reader activity
Arabidopsis thaliana, Gene Ontology annotations

A histone reader that specifically binds either to an unmodified histone H3 or a form modified by a post-translational modification on a specific residue. The most common PTMs on histones are methylation, acetylation and phosphorylation.

Identifier: GO:0140006
Parent terms: is a histone reader activity
Child terms with annotated genes: histone H3K27me3 reader activity (9); histone H3K9me2/3 reader activity (3); histone H3K4me3 reader activity (10); histone H3K36me3 reader activity (2)
Aspect: molecular function
Evidence codes: IBA biological aspect of ancestor

Genes annotated directly: enables, IBA (4):
- VRN5 (Fibronectin type III domain-containing protein)
- VIN3 (Fibronectin type III domain-containing protein)
- VEL1 (vernalization5/VIN3-like protein)
- VEL2 (vernalization5/VIN3-like protein)

Further genes annotated to more specific terms (20):
AL1 AL7 AT1G02740 AT1G09320 AT3G02890 AT4G04260 AT4G11560 AT4G37280 AT5G16680 AT5G61090 AT5G61110 AT5G61120 EBS EDM2 ING1 ING2 JMJD5 PTM SHL1 TFL2
